GO term: THO complex part of transcription export complex
Species: Bos taurus
Database: Gene Ontology annotations
Description: The THO complex when it is part of the TREX (TRanscription EXport) complex that is involved in coupling transcription to export of mRNAs to the cytoplasm. In S. cerevisiae, it is composed of four subunits: Hpr1, Tho2, Thp1, and Mft1, while the human complex is composed of 7 subunits.
Identifier: GO:0000445
Synonyms: THO complex part of TREX complex
Parent terms: is a THO complex; part of transcription export complex
Aspect: cellular component
Evidence codes: IBA biological aspect of ancestor; IEA electronic annotation; ISS sequence or structural similarity

Genes annotated directly (7):
- THOC5 (THO complex subunit 5): part of, IBA; IEA
- THOC6 (THO complex subunit 6): part of, IEA
- THOC7 (THO complex subunit 7): part of, IEA; IBA
- THOC2 (THO complex subunit 2): part of, IBA; IEA
- THOC3 (THO complex subunit 3): part of, ISS; IBA; IEA
- THOC1 (THO complex subunit 1): part of, IBA
- LOC101907835 (THO complex subunit 7 homolog): part of, IEA
